Organism: Homo sapiens
Source: Rat Genome Database Vertebrate Trait annotations
Evidence codes: ISO sequence orthology

Genes annotated directly (1):
- NR4A1 (nuclear receptor subfamily 4 group A member 1): ISO PMID:24722447

Trait: macrophage migration trait
Any measurable or observable characteristic related to the directed and orderly movement of macrophages from point to point.
Identifier: VT:0003799
Parent terms: is a macrophage physiology trait; is a leukocyte migration trait
